GO term: proline transmembrane transport
Species: Escherichia coli K-12
Database: Gene Ontology annotations
Description: The directed movement of proline, pyrrolidine-2-carboxylic acid, across a membrane by means of some agent such as a transporter or pore.
Identifier: GO:0035524
Synonyms: proline membrane transport
Parent terms: is a amino acid transmembrane transport; is a nitrogen compound transport; is a carboxylic acid transmembrane transport
Child terms with annotated genes: proline import across plasma membrane (1)
Aspect: biological process
Evidence codes: IEA electronic annotation

Genes annotated directly (1):
- putP (proline:Na(+) symporter): involved in, IEA

Further genes annotated to more specific terms (1):
- proP (osmolyte:H(+) symporter ProP)
